Organism: Danio rerio
Source: Gene Ontology annotations
Aspect: biological process
Evidence codes: ISS sequence or structural similarity

Genes annotated directly (1):
- prmt7 (protein arginine methyltransferase 7): involved in, ISS

GO term: genomic imprinting
The establishment of epigenetic modifications (imprints) during gametogenesis, and propagation of these imprints during the organism's life. Genomic imprinting leads to an asymmetry between the maternal and paternal alleles and differential expression of the corresponding alleles. This can happen through heterochromatin formation or differential chromatin loop formation.
Identifier: GO:0071514
Synonyms: DNA imprinting; establishment of genomic imprinting; genetic imprinting
Parent terms: is a epigenetic programming of gene expression; part of germ cell development
